# Hormone Ligand-Binding Receptors R-HSA-375281

Organism: Homo sapiens
Source: Enrichr library Reactome 2022
Set type: genes taking part in a curated pathway
Resource: https://reactome.org/download-data

Genes (12):
- CHGA (chromogranin A)
- FSHB (follicle stimulating hormone subunit beta)
- FSHR (follicle stimulating hormone receptor)
- GNRH1 (gonadotropin releasing hormone 1)
- GNRH2 (gonadotropin releasing hormone 2)
- GNRHR (gonadotropin releasing hormone receptor)
- GPHA2 (glycoprotein hormone subunit alpha 2)
- GPHB5 (glycoprotein hormone subunit beta 5)
- LHB (luteinizing hormone subunit beta)
- LHCGR (luteinizing hormone/choriogonadotropin receptor)
- TSHB (thyroid stimulating hormone subunit beta)
- TSHR (thyroid stimulating hormone receptor)
